# Cochlear nerve hypoplasia

Organism: Homo sapiens
Source: Human Phenotype Ontology gene annotations

A developmental defect characterized by underdevelopment of the cochlear nerve.

Genes with this phenotype in their diseases (2):
- AIFM1 (apoptosis inducing factor mitochondria associated 1): X-linked hereditary sensory and autonomic neuropathy with hearing loss (OMIM:300614, 7/7)
- USP48 (ubiquitin specific peptidase 48): hearing loss, autosomal dominant 85 (OMIM:620227, 1/9)

Identifier: HP:0034585
Parent terms: is a Abnormality of the cochlear nerve
